Organism: Homo sapiens
Source: Enrichr library Rummagene transcription factors
Set type: gene sets mined from supplementary tables of open-access papers
Resource: https://rummagene.com/

Genes (89):
ERLIN1, SEC61A2, ATL2, RTN2, SPAST, PSENEN, TBXAS1, CYP2U1, SEL1L, HMGCR, STIM1, DPM3, ATP2A1, STX17, SEC61G, SREBF2, ATP2A2, INSIG1, SSR3, CYP1B1, ALDH3A2, PIGH, ITPR3, DERL1, DERL3,
DPM2, CYP4X1, RNF139, DERL2, CYP2D7, HMOX1, RYR1, CANX, SEC61B, AMFR, CYP26A1, SEC61A1, SELENOS, AUP1, CYP2E1, SSR1, HERPUD1, RHBDF2, SEC62, SQLE, STIM2, SEC63, POR, CYP39A1, RYR3,
CYP3A5, PREB, ATL3, CYP2J2, RYR2, RHBDF1, CYP2R1, PIGC, ATP2A3, ERLIN2, RTN3, SSR2, SCAP, SREBF1, BCL2, ATL1, DPM1, UBAC2, PIGA, CYB5A, CYP46A1, CYP26B1, CYP2S1, SYVN1, UBE2J1,
SSR4, RTN4, RTN1, SERP1, CYP3A43, CYP1A1, RNF170, EDEM1, CYP51A1, CYP4V2, CYP2D6, APH1A, DHCR7, ITPR2

Gene set: PMC6126969-NIHMS979612-supplement-4.xlsx-Tab 1 ERM proteins-Gene Name ETV5
Study: PMC6126969
